Set: PMC7553275-ppat.1008851.s008.xlsx-UP aafA Genes overlap-Common To All
Species: Homo sapiens
Database: Enrichr library Rummagene signatures
Study: PMC7553275
Set type: gene sets mined from supplementary tables of open-access papers
Resource: https://rummagene.com/

Labelled up (179):
ALDOA, AREG, ARF1, ARL5B, ARL6IP1, ARRDC3, ATF3, ATP1B1, ATP6AP2, B4GALT1, BAD, BBC3, BBLN, BCL3, BHLHE40, BID, BIK, BIRC3, BNIP5, BRI3, C2CD4A, C2CD4B, CCL2, CCL20, CCNI,
CDC42EP2, CDC42EP5, CDC50A, CDV3, CEBPD, CHAC1, CITED4, CLDN12, CLEC2D, COPE, CRABP2, CSF1, CTSD, CX3CL1, CXCL1, CXCL2, CXCL3, CXCL5, CXCL6, CYP1A1, DCAF15, DDAH2, DRD1, DUSP10, DUSP5,
EDC3, EDN2, ELOVL5, EREG, ETS1, FOXO1, G0S2, GABARAPL2, GCOM1, GRINA, GSKIP, GUK1, H1-10, H3-3A, H3-5, HS3ST1, HSPA1A, HSPA1B, ICAM1, IER3, IL17C, IL1A, INO80C, IRAK2, IRF1,
JUNB, KLF5, KLK1, LDAF1, LDLR, LMAN1, MAFF, MAP1LC3B, MAP1LC3B2, MAP3K8, MAX, MB21D2, MCU, MMP14, MRPL23, MT-ATP6, MT-CO2, MT-CO3, MT-CYB, MT-ND3, MT-ND4, MTPN, MYADM, MYZAP, MZT2A,
MZT2B, NCCRP1, NCEH1, NEURL3, NFKB1, NFKBIA, NFKBID, NFKBIE, NOCT, NOS2, NUB1, OAZ1, PARD6B, PBX4, PDLIM4, PIM1, PLAU, PNRC1, POLR1H, POLR2M, PPDPF, PPP1R14D, PPP1R15A, PPP3R1, PTBP3,
PTP4A1, RAB14, RAB5A, RAB9A, RALY, RAP2C, RARRES1, RASSF5, RHOC, RHOV, RIPK2, RND1, RPL18, RPL28, RPS19, RPS28, SAV1, SCAND1, SDC4, SDCBP, SERTAD2, SLC2A6, SLC6A12, SLC7A5, SOD2,
STAT5A, TCIM, TIMM17B, TIPARP, TMBIM1, TMPRSS2, TNF, TNFAIP2, TNFAIP3, TNFAIP8, TNFRSF11A, TNFRSF9, TNFSF9, TNIP1, TPD52, TPRA1, TRIB2, TRIM16, TRIM16L, TRIP10, TSC22D3, UBAC2, UBALD2, UBE2B, UBE2H,
YOD1, ZC3H12A, ZFP36, ZFP36L1
